Organism: Dictyostelium discoideum
Source: Gene Ontology annotations
Aspect: molecular function
Evidence codes: IBA biological aspect of ancestor; IEA electronic annotation

Genes annotated directly (1):
- eRF3 (hypothetical protein): enables, IBA

Genes annotated directly: enables, IEA (4):
DDB_G0272142 prfB prfA erf1

GO term: translation release factor activity
Involved in catalyzing the release of a nascent polypeptide chain from a ribosome.
Identifier: GO:0003747
Parent terms: is a translation termination factor activity
Child terms with annotated genes: translation release factor activity, codon specific (2); translation release factor activity, codon nonspecific (1)
